Organism: Dictyostelium discoideum
Source: Gene Ontology annotations
Aspect: molecular function
Evidence codes: IBA biological aspect of ancestor; IEA electronic annotation

Genes annotated directly (1):
- fol1 (dihydro-6-hydroxymethylpterin pyrophosphokinase): enables, IEA; IBA

GO term: 2-amino-4-hydroxy-6-hydroxymethyldihydropteridine diphosphokinase activity
Catalysis of the reaction: 2-amino-4-hydroxy-6-hydroxymethyl-7,8-dihydropteridine + ATP = (2-amino-4-hydroxy-7,8-dihydropteridin-6-yl)methyl diphosphate + AMP + 2 H+.
Identifier: GO:0003848
Synonyms: 2-amino-4-hydroxy-6-hydroxymethyldihydropteridine pyrophosphokinase activity
Parent terms: is a diphosphotransferase activity
